microRNA set: mitotic metaphase plate congression (GO:0007080)
Species: Rattus norvegicus
Database: miEAA, GO Annotations indirect mature

microRNAs (1):
rno-miR-30a-5p
